Zic2
Mus musculus (genes given as human orthologs), Harmonizome dataset JASPAR Predicted Mouse Transcription Factor Targets 2025

Zic family member 2. This gene encodes a member of the ZIC family of C2H2-type zinc finger proteins. This protein functions as a transcriptional repressor and may regulate tissue specific expression of dopamine receptor D1. Mutations in this gene cause holoprosencephaly type 5. Holoprosencephaly is the most common structural anomaly of the human brain. A polyhistidine tract polymorphism in this gene may be associated with increased risk of neural tube defects. This gene is closely linked to a gene encoding zinc finger protein of the cerebellum 5, a related family member on chromosome 13. [provided by RefSeq, Jul 2008] (NCBI Entrez Gene Database, 7546)

Link: https://ncbi.nlm.nih.gov/gene/22772
Set type: transcription factor
Association: target gene-transcription factor associations predicted using known transcription factor binding site motifs
Measurement: association by computational motif search

Genes (2500):
KRTAP4-5 KRTAP4-3 SYCP3 KRTAP4-1 KRTAP10-11 KRTAP5-2 PRAMEF7 DEFA6 VN1R5 KRTAP5-11 SPIN2B SERPINA3 OR5P2 CWC22 LILRB5 FBXW12 KLK1 IFNA7 PRL SPOP FAM9B POTEA ZNF429 LOC107987479 KRTAP29-1
RNASE3 MSANTD5 KRTAP4-12 ZNF34 LY6S MRGPRX1 EIF1AY ZNF845 TCL1B SIRPB1 OAS1 ALYREF RTL8C ZNF780A OR2T5 MAGEA10 OR5B3 SPATA31F1 SERPINA1 RDH16 SLC22A9 SERPINB9 RBMY1D KRTAP13-3 GBP6
KRTAP3-3 C4A CD300LF VPREB1 APOL3 H2BC13 ORM2 ZNF233 SPNS1 CSTA OR10G3 OR8K3 OR4X2 OR4C15 OR5AN1 CES1 RNF26 DYNLT1 OR10H2 SERPINB6 KLRC1 TCEAL6 RNASET2 BRIP1 SEC14L3
RHOD KRTAP16-1 OR2AG2 SLC60A2 OR14C36 SERPINB1 EXOC3L2 GPR25 PRR23B KCNH8 SLC38A1 PPP1R2B IFNL2 CYP2A7 LEFTY1 KRTAP1-4 GZMB NNT IFT70B EPX RNF7 HSD3B1 TRIM5 TNIP2 SPAM1
GJD3 GAL3ST3 RXFP4 CERS1 KRT80 SSX4B TNFRSF10D TACR1 OR2AK2 GPRIN1 FZD9 CLDN9 LCN10 IFIT3 TAS2R10 DPEP2 TAF7L TCP10L RIMBP2 SLFN12L KLK15 LMBR1 ISOC2 KRTAP3-1 CELA3A
OR10A3 DPEP3 DNAAF3 FAM110A PCDHB5 MAGEB2 TPSB2 SH2D3C FRAT1 HAMP NECAB3 UGT1A7 CD200R1 SOX8 PREX1 HDGFL1 GSDMA GLYAT MAP4K2 LFNG FAM236B OBP2B TBC1D2B ZNF740 SPCS3
ANG GK PLPP6 UBL4A CLASP1 CD209 SULT2A1 GNPDA1 ACOT1 DDX56 NPBWR1 ASAH1 GLS2 SAMD11 CORIN CHCHD4 SERGEF TSR1 NLRP4 H4C15 DSC3 CTAG1B PDZD2 AP2S1 CD55
CLCA4 IFIT1B BSND VTCN1 CALML5 KCNIP1 TAGLN3 DDX59-AS1 CABP7 TMEM175 GAK TXN2 DNER OXCT2 RAB7A FDPS IL31RA PSMC2 DNAJC2 APH1B CREB3L3 CHST2 ADRM1 SOAT2 LDHD
ASDURF B3GALT4 PARD6B TECPR2 OR2W3 CINP NOTO UNC93A NAALADL1 PNPO WDR20 PORCN CLCNKA GBP2 PABPC1L2B HS3ST4 PPP3CA POLR2B CD300C RNF186 RNF213 NR5A1 GUCY1A1 TSBP1 PRICKLE1
GSDMC CALHM3 FEM1C CMTM2 C1QTNF1 GDF2 SLC2A8 TRAF3IP3 GLRB GPNMB CYP4F8 SEC14L2 TARBP1 LONP1 H2AB2 TFEB SLC46A2 ADGRE5 C1QC SENP2 JKAMP SURF4 PLIN4 FLT3LG CATSPERG
AK1 ANGPT4 CAMK2G PRSS2 WRN LRRC24 LIN7B GALP FHDC1 SLCO1A2 WDR64 AIFM2 ERVFRD-1 STKLD1 PI4KA STXBP5L HSD17B12 OR5H15 OSBPL6 STRADA AOC1 PLA2G5 ANXA5 ADAMTS1 MS4A6A
FPR2 OR3A1 PCSK4 MCUB TUBGCP6 PTPRU CACNA1H OR7G1 CDC5L FAM20B ASPDH PEMT KLK6 GDNF HTRA4 GPR62 RHOU FZD1 CCDC85C CHRNB4 UTP14C CD22 SAMD5 TMEM45A DAB2IP
LIF EMX2 CXCL10 MRPS24 RAET1E PIKFYVE KPNA2 COG1 EGFL8 SMG9 ZNF23 DNMT3B STEAP1B NTSR1 DCAF12L2 SGK3 CNGA4 GPR68 CACNA2D4 VSIG10L FBP1 P3H4 NUDT22 DYNC2I1 PDIA2
SYNGAP1 TSPAN32 GDF10 B4GALNT4 CCDC192 GJC2 EGLN1 NOVA2 TMEM131L UBE2B AUH MRPS34 JADE3 SLC40A1 GALNT18 ZDHHC23 WAPL FASN ZNF367 PTH1R SEC22C SPACA4 FBXO41 DAAM2 PIGQ
NHLRC4 CXCL3 SYT10 NHERF2 RORA SIPA1 CES2 CLCN4 HTR5A NPHS1 LY6G6F RAB27A CNMD RASSF7 TARP ZFP82 FBXL2 UCN S1PR4 ERC2 IGFBP7 NUP188 DOLK PTHLH GSTM1
GDF15 KNCN BUB1B-PAK6 OR8G5 CS LDLR TAC4 ANXA6 NOG DNAJC13 AUP1 RET NOA1 CACNA2D2 ALDH5A1 LNX1 PKD1 ZBTB5 MCRS1 SCRIB GPRIN2 TMEM42 GNAL MAN2B2 ANGPTL2
NPTXR VAC14 ATP1A4 TEX19 PHGDH MAZ KCNA6 PRRG3 LGALS1 ENTPD1 TCTN3 CIBAR2 CERS6 CNKSR3 OR10AD1 FOXD2 SHISA6 BAX LENEP TAGAP PCK1 DPYS ADAM33 NFKB2 CXXC1
VRK3 DNAJB1 MARK3 SOWAHB MIPEP MMAB ARV1 SMYD3 ARL10 NAAA GPR137 SLC6A20 CC2D2A TSC22D4 SGO2 CDR2L ENTHD1 GRIK5 PFKFB3 FGFBP3 SLC9A7 MIA3 CDHR2 RPRML OR7G2
ATG4A SRPK3 ZNF654 MYO15B NPHP4 GREP1 NXN RTP3 MAPRE2 ZNF724 PPY CD27 CCDC137 CDH24 HECA FGF13 STK4 AGXT TMCC1 EXOC6B CSGALNACT2 QRFPR KRTAP11-1 PRPH2 WHRN
CUX2 MRPL14 SLC9C1 SLC22A13 SERPINH1 ZNF747 FMO4 MOGAT2 SAXO1 CCL21 ISCA1 TMEM51 ENO1 PNMA6F TUBB LONRF1 SBSPON CCL27 KRT6C CES3 TMEM271 PRSS38 XXYLT1 MEN1 POT1
ACAD11 DRD1 XRN2 VSX1 ZNF385A FLCN NKPD1 NOL6 TRIM15 PITPNM1 TFF2 SMIM29 TESC NMU CDCP1 BHLHA9 TREX1 NPC1 AKTIP COL6A1 KCTD7 PLEK PTGDS ENTPD4 UBE2D1
PLSCR1 MIEN1 SYTL1 GDE1 DEFB121 CNTROB MKRN2OS PRCC SAMD15 MAFG TSHZ3 UBE4A SLC13A2 TIRAP AMPD3 STYX CPOX CACNB1 TP53I11 NANOS1 SACK1F GFRA4 PIP5K1B ZBTB7B CCNJL
MRPS26 NHEJ1 CCDC171 SLC27A4 PELO FUT9 TMEM273 STK32B TMEM245 RUSF1 TAB3 VWA5B1 MRPL41 TNNI2 ARMH3 L3HYPDH ACTG2 PTPMT1 ADAMTSL2 FBXL22 SH3KBP1 KRT79 GLDC PTX4 JAG2
ALS2CL TMIE TRIM26 SLC16A8 SMU1 MAP3K8 PRDX5 IQGAP2 NHSL1 GPSM2 NCLN TBC1D16 CCDC40 IL6R KLHDC9 ARRDC4 SLC44A5 SMIM44 RGS11 BPIFB4 SOX5 CHRM1 MAST3 SLC25A52 CCDC9B
MYO18B USP47 ADGRF3 OR8D1 RUNX3 DPCD CDPF1 NKX2-2 EXT2 ZFP41 SHMT1 GFI1 MGMT CTNNA1 ACSL3 COQ8B PDIA3 CATSPER2 AGO1 RSPH3 RNF139 NT5DC2 MYCN RDH10 TMEM250
RABAC1 CA3 CST3 MESP1 TAB2 TRAPPC14 VDAC2 LOC107985101 PCSK5 LMTK1 CROCC2 OR4A16 GIMAP7 TXNDC11 ANKRD33B ZCCHC4 YPEL3 RNF152 SPMIP7 VN1R4 PDE6H TGM2 SLC27A1 BCO1 IRX4
ATP1B1 MNX1 FANK1 THY1 H2AC4 MAX PRRT4 ACD PFN2 USP38 GGT5 SP140 PKP1 ESCO1 JAK3 GPR151 MSX1 TEPSIN NDUFAF8 CCDC134 ARHGAP12 AMER1 PRLH POF1B STAU1
SRC CLDN11 SLC35D3 SPDYE21 SAMTOR MESD NRROS JMJD8 ABCA8 OMP ASB1 DCAF10 FFAR1 KLHL30 TP73 IRX2 GPC1 CPNE3 PTPN5 ATP6V0C PAXIP1 ALKAL2 NRAS MYCBP2 ZIC4
PPP1R14A HPN FLII KCNA5 PTP4A1 TTC13 ADGRG1 GPR101 RNF216 RAD9A CREB1 SAP18 SOCS4 ITIH1 TAF3 TAS1R1 FOXRED2 DIDO1 CGGBP1 TTR ELF3 POU3F1 GDPD5 LDLRAD3 LMNTD1
EFS P4HA3 UNC13D NID2 CHRFAM7A CX3CL1 TRIM9 TECR MBD5 OR51F1 HPCAL1 NAT14 RNASE1 NMRK2 AATF CHMP2A KCNG4 PRKD1 SRMS LRPPRC PUS7 LAMA5 EFNB3 TMEM219 SC5D
MAP3K10 RUNDC3B UBE2Z NPEPL1 PTGIR CYP2J2 SAP30L GPR37L1 KHK PURG PBLD KIF26A CCDC85A MBLAC2 FZD5 PNMA8C SCT STOML3 CKS1B CDX1 SMAP2 IVNS1ABP KRT5 SH3D19 BBS9
TMEM43 POLR1D GEMIN5 IL10RB OXLD1 ALDH8A1 IGF2R DMTF1 DLX6 SNX17 EIF2B4 MSI1 TOP3B MTMR3 CHGA CTSD TANC2 LRFN4 GLMN MCOLN2 REPS1 TNFRSF18 CHIA SPNS3 ANKRD50
MEI1 ZNF280C LTA SLC27A3 GBP4 ABO PLEKHA2 MT3 ZNF511 TUBGCP2 TUBA3C TCFL5 AQP11 SLIT3 SORCS2 GMPPA MPZ TNFRSF13B TFF3 TYW5 KMT2B DPEP1 SEC61A1 GARIN4 EIF4G2
SERPINF1 HCFC1 CD59 CYBRD1 ASB16 VPS13D GPR173 FRYL KDM6B CD93 FBXW5 KCNAB1 TRIM60 TRIM61 MBD6 CFAP20DC ARHGEF19 NAB1 PCDHA4 STUM RPS6KA1 SDCCAG8 KBTBD2 RIPK2 SYT15
SAR1A AKR1B10 GPX6 TCF20 FAM184B DNAJC1 NEO1 LRRC30 MICU1 HECTD2 CGN KCNC2 ACSM3 DEFB4B CAMK2N1 SOAT1 CHD1L LAMC2 MSRB1 NCKAP5 PADI3 VPS35 ORC6 COTL1 MPEG1
ZZEF1 CYB5D2 CLEC2L YJU2B FBXL5 MMACHC SNX33 LRCOL1 POLG2 CDK2AP1 DEGS1 CTRL ZNF395 SEPSECS SNAP29 TRPM4 CABP4 GTPBP6 CPNE2 FAM131C KLRB1 EML1 TNRC6C SARM1 SLC25A22
P2RX5 DHX33 BTK GRIP2 ATP5ME SLC24A4 HTR4 LTBP3 HR SLC39A2 NPR1 R3HCC1L ADH7 OR2H1 SLC19A1 IL20 VTA1 UCMA VASH2 OR7E24 UXS1 BCL9 RCOR2 CEP295NL TSPAN10
NAT8 HAVCR1 SIPA1L3 CKAP5 YME1L1 CEP170 TPSG1 ORMDL1 NODAL ANKRD13D TFAP2C WFDC1 APOL6 FAIM GNPTAB DRAM1 OCSTAMP SLC2A7 DEGS2 IL10RA GAS2 FANCF NAV3 ZNF853 NDUFS5
LCN6 HELQ MRPS18C INF2 LDLRAD2 TMEM125 DRC10 CYP8B1 LRTM1 FLRT1 TRPT1 HHIP MCFD2 CASS4 UAP1L1 COQ10B ZAR1 ZNF205 APBB2 ESPN PPBP OPN1SW UBE2V1 DNM1L TMEM231
MMP28 KCNE3 CDH17 DCAF6 ZNF496 HCN4 PLEKHH3 DHX35 TOB2 ANKRD55 SAV1 UBR3 AURKAIP1 SLC22A3 ARFGEF1 ALKBH2 DENND11 SLC9A8 BTC ATG16L2 NPW ADAMTS16 CACNA1E SH2D7 XKR8
SLC5A10 MFAP2 PLPP4 RPL29 SPRTN AQP9 NOD1 NR0B2 UBL4B USP25 HGFAC PTPRCAP SH3TC1 VWA1 PKP3 ANO6 PUS1 RELL1 RIPPLY1 PCDHB16 RASL11B TSPEAR KIRREL2 CYRIA RRM2B
ASB18 GPR135 ARHGEF12 CTSO SGSM2 RHBDF1 TAS2R38 CYP3A5 ODF2 SH2D1B MYBPC2 CAB39 SEMA3G PIK3R3 PTRHD1 TMEM205 TEX13B SLC23A1 RAB28 APOE PDE11A SGSH SLC26A11 CDC27 MYL4
EPS8L3 BOLL DYNLT4 ADRB2 HRNR GPR142 TTL PLXND1 NAGK PLD6 PITX3 APOC3 COL15A1 RRN3 NOTCH1 AMFR CHPF TMEM198 HFE DDI2 MPP3 TMPRSS9 GPS2 FKBP1B MAB21L4
SIGLEC1 OBSL1 KLF14 CPSF4L LRRC8C BRDT MPC2 MRC2 ACBD3 XYLT2 CCT4 SPATA25 P4HA1 SMIM24 SLC60A1 BCAN ZCCHC12 GRIN2B ABHD17A GORASP1 TTC21A RNF32 ABCC8 CHLSN HLA-DMB
THRSP MUC5AC USF2 CASP6 GAS2L3 SHMT2 LRG1 NFKB1 WFIKKN1 NCOR2 RPL18A CDH2 KISS1R SANBR SYDE1 DGAT2L6 CDKL1 UBE2T SDK1 TMEM121 DPYSL4 LHFPL3 TLR2 SSH2 MYCBPAP
RAB5IF XKR6 CSHL1 RNF169 PTP4A3 SLC25A2 FNTA TTLL4 ACP7 OBSCN RIBC2 SMC1B BDKRB1 ZC3HAV1L TNFSF12 PLA2G4E SMARCD3 PDCD4 VPS37C SYTL4 PDGFA PRIMA1 HUS1B SMIM35 TTYH3
IGF2 HOOK2 FAM217B AGBL1 ISM2 BFSP2 NIT2 SCP2D1 SUPT20HL2 OTUD3 SUCO BPIFA3 RSKR UHRF1 TRAM1 TRPA1 HSP90AB1 ETV3L TPI1 ZBTB46 NLGN2 LIN54 UBE2E2 HSPA4L TENT5C
TBC1D1 SHBG RSU1 EMILIN1 GALR1 PCCB SLC2A13 ZNF24 HMGN3 NEDD4L SBSN CYP11A1 PCNX2 CHCHD3 PXMP2 PRR5L CHML SCAND1 NEFH BIRC5 IRGM RRAD EMB EDARADD MYOCD
CARTPT DBNL TANGO2 ARVCF SNAPC4 GABRE GATD3 ANKRD61 MX1 KBTBD12 CALCOCO2 PIRT CDK13 GOLM2 CRTAP TEAD1 NME3 HCRT TEX35 PLAA DLGAP3 GRAMD1A SEPTIN7 ITPR2 VWA7
KHNYN SCNN1A SYNGR1 IL22 PPP2CA AFAP1L1 G0S2 CEP83 PTPRZ1 TOP1MT PDZD4 DUSP12 SMIM1 MSL3 PCGF1 KLC3 RNF138 TGFB1 CLEC4E JSRP1 ACP4 SLCO6A1 AMHR2 MNDA COG6
LSM5 C2CD2L LRP2 CAPN15 MEIS3 DUSP15 PSMB9 SLC47A1 MRI1 MUSK MYH6 ALPP LHFPL1 RIPK3 ENTPD7 SYNM ENTREP2 SBK1 COBL SPIN4 UQCRC2 PLAAT5 USP50 PTPN7 FAM234A
KCNF1 PRX APLNR ABLIM3 PIK3R5 SATB1 CLASP2 TGFBR3 DENND1B KLHDC2 SEC13 SNX32 WDR13 CORO1B NUP54 SERPINA12 HSPA1B SENP5 SPEM2 ALPK3 MAN2A2 KCNE5 SELENON CLDN34 ATP1B2
MSRA COL27A1 PLEKHB1 RHBG AKAP1 ZFPM1 LYRM7 PPIL3 ABCB9 SMARCE1 JDP2 TFIP11 INPP5A PPM1N UNC79 FOXF1 DNTT LYPLA1 OR5D14 BTBD1 MAF1 NUDT3 RAP1GAP2 MPP2 STMN1
NDRG3 PNPLA6 ATP11A PCDH10 PHACTR3 VEGFB NUDT11 OR10A2 LOX GDF7 CDC34 MAD2L1BP IGFBPL1 PARM1 NIPSNAP3A IRAK3 POLR1A SHISA4 OPN3 PHF14 KNSTRN DPF2 ZBTB18 HMCN2 IL17B
C1GALT1 ABHD12 STARD13 COLEC11 PGGT1B ARHGEF1 OTOP2 DGCR2 GATAD2A TSSK2 MYO1H ESRP1 ZPBP PIMREG YAF2 HCST SMG5 NLRC3 CFP SLC25A23 FSTL1 HECTD1 ATP2B4 PQBP1 TIMM17B
CD244 ARHGAP26 CENPO ECE1 ASXL1 UNC5D VCPIP1 RCE1 DSE CALHM6 TGFA DDX6 NLGN1 PCDHB4 PDE8B STRIP1 MAP2K5 SLC16A9 SPATA9 SLC8B1 FLVCR1 MIURF PDZK1 CD160 DUS2
P2RX6 MEAF6 CNBP PDHA1 ASPHD2 DTX1 ATP9A SPAG6 DMAC1 AKIRIN1 BIRC7 TTLL10 RNF126 FAM180A VSIG2 DGCR6L GAREM1 DCP2 AFF4 REC114 RGCC SS18 PHLDA3 ESRP2 GPR12
LRRC38 CISD1 DPP7 PCSK1N R3HCC1 ARHGEF7 PPP1CA FGF8 CFAP161 EFCAB13 IFT22 CLEC4F GPAA1 STYK1 MTIF3 DMWD PDHA2 CYP21A2 GPC2 STAG3 PTPN20 SDHC RPAP1 HS3ST1 PLA2G2F
SLC25A32 DCAF13 ELAC1 GAPDHS SLAMF9 SNX9 CD46 ACTL9 KNG1 METAP1 LHX2 SOX21 TLNRD1 DENND1C SLC10A3 PRCP COL6A3 FOXP4 DGAT2 SLC61A1 TMPRSS4 ADSS1 WFS1 SCNN1G CALCR
P4HB HNRNPF SGMS1 RPUSD3 MGP RBAK-RBAKDN YEATS2 PSPN ZNRF4 ITM2B CD276 STOM TMEM117 FYCO1 CHRM5 MORC2 ANKRD10 SLC22A5 RBM5 HINT2 ATP2B1 ZBTB47 ATP11B ARFGEF2 ADO
ALPL SMPD1 SMTNL2 ZFP69 PHACTR2 TNFRSF1B ZBTB32 NRG1 DAAM1 PKD2L2 ALK APP HRCT1 KCTD8 ALCAM EVX1 WIZ STXBP5 ENDOU HSP90B1 THRAP3 SLC18A2 ENG MYLK2 DSCAM
HSF1 MYG1 KAT7 PHACTR4 JAK2 PLEKHO2 RALYL OSBPL8 ACAA1 EIF3A CLPSL2 DHH SLC6A4 CHAMP1 ZC3H12A CA5A RUSC1 KIF21A TAOK3 COCH FREY1 CLDN15 TBXA2R ASAP1 AP1S2
ACSL4 DRC5 MDM2 CORO7-PAM16 TTF2 ARHGAP35 FPGS GABBR2 RBM15 RFNG GPS1 SLC68A1 SLC16A13 AVPR1A SLPI CATSPERE SOX10 VSIR EPOR SP8 KRT32 SLC25A15 F5 UCK1 EEF1A2
MED31 TTC34 MROH1 TEX44 GADD45A NALCN RAB31 THSD7B ALOX12B GLIS2 ACSL1 ZNF892 ATP6V0D1 ABCE1 ANAPC10 GPR141 RABL2A FAM53A CELF2 CHD8 CNIH4 SOX18 GPR17 GNRHR EPHX3
CLRN1 EHBP1L1 HLF PPP1R12C TF ALS2 RNF123 FAM89A S1PR2 HIPK1 COXFA4 WFDC8 SEPTIN11 OR10AG1 SPAG8 KCNK12 SLC6A8 DHRS7 NME4 CALY SLC1A4 IER2 PNMA3 LRRC14 CCDC69
INVS ERP44 PRKDC OR6S1 LAMA1 VSTM5 PPP1R3F ARID5B ARHGAP8 MUC6 GALK1 ARL5C EPDR1 SYT8 NANP NINL EPN3 GTF2A2 STRA8 CYTH2 VAMP8 CEP85L LGALS3 CENPI HMBOX1
INTS9 TMEM168 VEPH1 OSER1 CACNA2D1 IPMK TRAM2 PRSS56 KCNQ4 SLC48A1 RNF44 SIGLEC15 PAM16 FBXO31 TMEM59L PDRG1 RAB14 GJB6 MTFR1 KRTAP7-1 EEA1 CEP89 FAAP24 PODXL FBXO5
PTCHD1 MRPL48 NCBP2 NCBP2AS2 UNC80 MYOM2 FAM222A DNAH1 RAD54L2 GPRC5B ACAP2 DNAH7 NDST2 CIMAP1D TCTN1 PRKG1 CUZD1 DCAF5 CRTAC1 ANK1 PCYT2 KLHL32 MROH5 FSTL4 RGS9BP
PABPC3 GPHN DTX4 CYP26A1 MTRES1 MST1R TMEM14C ARHGAP9 H1-0 SLFN11 MRGPRE INPP1 VTI1B UMPS CRHR2 ACTRT2 SOWAHA BCL2L11 ATP8B4 SPTBN4 AKR1A1 COPRS RPP25L GPR61 FILIP1L
PCNP FTL NIT1 PFDN2 PAQR9 ANKDD1A CLDN25 AKT1 SPTSSA EPHA3 RGL3 IDH2 H2AZ2 MON2 LEPROT B3GNT9 EGFL6 ANO7 SAMSN1 POGLUT1 HAGHL MARCHF9 FBXL6 CDCA5 ZFPL1
PTPRS NSMCE4A ADRA2B PDIA4 ANO10 EMID1 PAXBP1 BIN2 LHCGR VAMP3 NR4A3 QSOX1 MIDEAS LRIG2 SH3BGRL SERP1 EIF2A PNRC1 SMOC2 PGAP1 APOO ELF2 SPDEF SLC45A4 POPDC2
GPR26 LPIN3 TMED4 USP32 ZSCAN29 HS6ST3 LYAR ZBTB49 FOXP3 RCAN1 DCUN1D3 FLNB MOGAT3 ENDOD1 LBP ACHE FNDC4 PTPRM CEND1 GNA11 RASSF10 AKNAD1 CASQ1 COMMD9 SSC5D
SOS1 ACTL7B NPRL3 ABHD17C SLC6A9 CAMK1 MICOS10 TTBK1 AGA-DT DNAJB9 RMND1 DCPH1 ZC3H7A ITGAE CEP97 MRPS31 PRAF2 NKIRAS2 PPP1R1B TAF8 PAQR8 NPY4R2 RND1 TNNC1 SLC35F1
CD99L2 DEAF1 LRP12 CIMIP1 GNG7 BMP2 ARPC1B SLC22A15 DPT HAL SLC2A10 ERCC5 RCSD1 GALNTL6 SLC22A1 MTMR10 ING3 KCNMB3 TSC2 NTHL1 PPP1R13B STEAP4 ARMC5 DYNLL2 SPOCK1
DNAAF6 NSF IL27RA GPSM1 SMAD5 SRSF6 UCHL3 RGMB ATP6AP2 HNRNPL FBLIM1 GNAZ CLEC2D MBIP TMEM237 BAALC CBFA2T3 FBRS KCNH1 VPS26C SNAPC2 FGD3 PLA2G4B CXXC5 ANKLE2
BHMT STK16 GLB1L PTOV1 TMEM213 GPR31 ZNF169 TGM5 PITPNM2 CALHM2 EMP2 TCN2 TOMM40L KDELR2 ABITRAM AHCY PSMA7 ARMC8 KHDC1L SLC37A2 MASTL CHADL EML2 SSTR4 B3GAT1
FAM124B CLEC4C SLC5A4 TRPV4 OXTR TVP23A KCNQ5 BPHL FGF21 SLC22A16 MCL1 ATP2A1 CNPY3 HRK UBA5 CAMK2N2 LYPD1 LY6H KCTD11 RD3 CCDC136 LIMA1 GRIN2C SLC9A3 TPCN1
MPHOSPH6 PLXNB2 PODNL1 MTNR1A REG1A IL11RA BTBD10 KIAA0319L NCDN FGF11 OAS2 SDCBP2 SLC25A36 KRT71 CRYBB3 LTBR ODF2L PHC2 QRICH2 SNX24 DDIT3 GSTT4 PGAP3 DPH5 FYTTD1
TPH2 FSCN2 ABI2 MAP2K2 ACADS SLC1A3 MYADML2 NSG2 CDC37L1 AP5S1 CDH11 TRAPPC1 PLEKHG5 ADAT3 ARMH1 DIPK2A FASTK SLC38A5 PRR33 KRT16 SPATA16 CBR1 SERPIND1 OR51E2 OR51C1
CLDN20 GJB5 RHNO1 KIT GPX4 WBP4 EYA2 THSD7A CCDC190 SYNE1 ITM2C TEDDM1 MARK2 GRK1 GPATCH8 TNFRSF1A SH2D6 SLC6A6 GRIFIN DPY19L2 MAMLD1 OR6C76 BMPR2 SEC31B EME2
FGF18 KRT33A FUT1 CDCP2 FUBP3 VPS35L MKI67 RAB4A-AS1 STAT5B CCNQ FTSJ3 PSMC5 SLC2A6 LTB4R2 MFAP4 PLCXD1 ATP5PF RNF125 SLC10A4 ZCCHC14 ZNF519 MARK4 USP20 GLIPR1 NOS1AP
TMEM102 FAM167B REP15 TMED3 PLCD3 ACBD4 NIF3L1 SCO2 CLDN4 ZNF319 TIMM8B WDFY2 ANXA2 PGPEP1L CHSY3 SERPINI1 SNX14 POLD2 TRIM56 VDAC1 KCNJ2 LONRF2 MNMIP1 SMIM7 GDPGP1
CIB1 SAPCD1 TRAIP CD2AP RND2 PWP2 CRB2 HCRTR1 NRG4 TMEM266 KCNMA1 CNKSR1 CEP128 TSHR PCDHGA5 SFTPA2 XAF1 TXNRD2 OR5V1 TNFSF9 TMEM267 CRELD2 CNOT10 RBM42 SV2C
MUC20 AIPL1 CLSTN1 P4HTM GRB2 CCDC154 UBXN2B GABRD PEDS1 AQP12B PADI4 WDR45B NUDCD3 RPS20 RASSF9 ZNF800 EFNA4 DFFB CEP104 LACC1 CCDC122 CHEK2 PRSS57 FHOD1 MSMP
AKR7L SLC66A1 BANF2 DPH2 CCDC170 CCNA1 PGRMC2 ZNF641 FYRD1 SLC67A2 RFLNA SRL PDCD2 DMPK GPR3 RBMS3 TCEA3 GET4 IKBKE TSPAN15 PIR LRRC7 GRAMD2B UGT1A3 GET3
CCN5 THAP3 ADRB1 MRPL18 EFNA2 POLE PLK2 HEPHL1 PXK OR7A17 PLBD2 POLL PRR30 NHLRC1 UBAC1 TRIM42 ROCK2 SERINC5 ACSM4 PUSL1 ACAP3 TMEM70 GFRA1 ZC3H14 CYRIB
WNT9B ITIH6 HS1BP3 OTUD1 GAS1 GPAT4 SVIP MSH2 BTBD17 CDHR5 OR2D2 CAAP1 ALG8 TTC21B ENTREP3 RECK ACOT4 SMARCA1 SLC25A34 RINT1 GPR88 LY6E CH25H KLHL18 MC1R
GSE1 IRF2BP2 TEX261 B4GALT5 KYAT1 LIMD1 OR4D2 RAD21 ASAH2 HSPD1 ASB13 SERINC4 KIF23 ICA1L ARGLU1 CCDC33 AXL CERS2 KCNK7 ATP6V0B TGOLN2 CHRNA10 S100A9 PRKD2 SPACA1
TNFSF13 MOCS2 TLR3 IQCF6 ZMAT4 CSK CEP135 NIN FBXO30 PROK1 GPATCH2L MAPK8IP3 HMGB3 ZFAND3 HTRA3 TMEM54 PRR5 PID1 POP5 RFT1 WFIKKN2 FAM227B PRSS41 PLG FAM20A
KMT5B STIL CIRBP IL21R ZBTB45 PDLIM7 ANKS3 DNAAF8 PDLIM3 DTWD1 TEKT4 S100A3 AP3S2 ID2 FXYD2 PABIR2 FEM1B HACD1 HSD3B7 RDH14 SPMIP11 HDAC11 METAP2 RABGAP1L BMPER
MGAM TBX20 ATXN1L STK25 OR5T2 FSCN1 TRABD RNF207 GABPA CABP2 CLBA1 KIFC1 SIGLEC9 IRF8 COL6A2 STK36 RNF25 THEM5 INCENP ZCCHC2 FBXW4 FBN1 API5 HSPB8 IL25
GLYR1 COL8A1 FFAR3 TTLL1 MAGED1 GJB3 PDE4C MSH4 PPP1R3D B4GALT6 ALAD TNFAIP1 IFT20 TMEM255A RBSN RNF222 PYY ZFHX2 FAM120A TMCO2 RAB17 TAC1 TIAM2 CBX6 ARHGAP19
NME2 BOC ARID3B VPS53 TLCD3A HNRNPK STARD10 RHOT2 KCP IL15 MED13 ZNF213 PDCD10 TCF23 RPUSD1 CHTF18 SP2 PANX3 RAD9B VPS29 CCL23 ST6GALNAC3 BAG2 ZFP91 CLDN2
MAP6D1 NDUFAF6 SRD5A2 CYP46A1 OTUD6B HOXC9 GARIN1B AK8 CRYBA4 CCDC180 VAV2 KRT36 IL4 MYH11 KDM7A TBC1D30 CSF2RA CACNA1G CADPS2 TRAPPC10 DENND2A ANGPTL7 NGEF R3HDM4 AP1B1
BEX2 HMGCS2 UFL1 ZNF292 APOA4 EXOC8 RAPGEFL1 BNIP3 RSAD1 KANK1 RPLP2 CNGA2 KHDRBS2 FBXL7 ELOF1 UBC BRAT1 COX6C COQ2 MFN2 ROS1 ETV2 LINGO1 AGPAT2 CCIN
NYAP1 SPAAR RSPH10B OPTN HACE1 PROKR2 CTCFL CTPS1 BMP3 TPP2 CDHR1 AP3M1 ALDH3B2 STK17B MN1 CHMP7 SSR1 NIPAL4 CLEC14A MPIG6B COX5B SUN1 CCL5 PNKD SNX8
CARD19 KLHL3 ZNRD2 METTL18 FIRRM OSBPL1A BCAT2 SYTL2 LEMD2 MAP7 THUMPD1 FAM90A19 NUP205 COXFA4L2 LAIR1 FERMT1 SLC5A1 TPGS1 INKA1 KIAA1755 PKN1 TMEM275 CACNG6 EIF4A3 LMBRD2
ZNF629 HOMER2 ABCA2 SV2B SLC22A2 GYG1 LRRC3C MYEF2 SBNO1 SHISA2 CMTM5 CCR1 PFAS ERICH1 HDAC1 FAM167A SPG11 GGCT RFK MOG SPICP3 CCDC159 ACP5 DCAF12 MVK
LGR5 MRPL49 PMS2 AIMP2 SMIM32 NCS1 USP28 SERPINF2 SMCHD1 ZNF628 TMF1 STC1 LPAR6 PRSS22 REXO2 KDM6A RPL35 POLR1G S100A14 OR1A2 FOXF2 TMEM252 NUDT4 DLC1 SNAP91
PPP1R12A IL31 L3MBTL1 KCNMB4 CYB5R3 SERTM1 ADAM12 INTS6 RGS17 SLC25A16 ITGA9 CRABP1 CEP55 TMEM79 THEM6 RBPJL P2RY14 MSH5 GPANK1 SEPTIN8 FITM1 CKM DYNC2I2 ACCSL TCERG1L
